Relations of Homo sapiens TAS2R4 in MSigDB transcription factor motif sets, through Pathway Commons

TAS2R4 has its expression controlled by POU2F1.